Ceroid lipofuscinosis neuronal 5
Homo sapiens, Enrichr library Rare Diseases GeneRIF Gene Lists

Set type: genes associated with a disease
Resource: https://www.ncbi.nlm.nih.gov/gene/about-generif

Genes (17):
CERS1 CLN3 CLN5 CLN6 CLN8 CLN9 CTSD GRN MFSD8 PPT1 SLC22A12 SMN1 SMN2 SPG11 TARDBP TPP1 TRPM1
